# oxalate transmembrane transporter activity (GO:0019531)

Organism: Mus musculus
Source: miEAA, GO Annotations indirect mature

microRNAs (7):
mmu-miR-540-5p, mmu-miR-5110, mmu-miR-186-5p, mmu-miR-764-3p, mmu-miR-3473c, mmu-miR-694, mmu-miR-5124a
